Organism: Rattus norvegicus
Source: Gene Ontology annotations
Aspect: biological process
Evidence codes: ISO sequence orthology

Genes annotated directly (1):
- Mmp7 (matrix metallopeptidase 7): acts upstream of or within, ISO

GO term: antibacterial peptide secretion
The regulated release of an antibacterial peptide from a cell or a tissue.
Identifier: GO:0002779
Parent terms: is a antimicrobial peptide secretion; part of antibacterial peptide production
